# reducing body myopathy 1B

Organism: Xenopus laevis
Source: Alliance of Genome Resources disease annotations
Evidence codes: IEA electronic annotation

A myopathy that is characterized by by the presence of intracytoplasmic inclusion bodies strongly stained by menadione-linked alpha-glycerophosphate dehydrogenase in the absence of substrate, alpha-glycerophosphate, with late childhood or adult onset, and that has material basis in mutation in the FHL1 gene on chromosome Xq26.

Associated genes (2):
- fhl1.L (four and a half LIM domains 1 L homeolog): implicated via orthology, IEA based on FHL1 (Hsa)
- fhl1.S (four and a half LIM domains 1 S homeolog): implicated via orthology, IEA based on FHL1 (Hsa)

Identifier: DOID:0080687
Synonyms: RBMX1B; REDUCING BODY MYOPATHY, X-LINKED 1B, WITH LATE CHILDHOOD OR ADULT ONSET; reducing body myopathy, X-linked, childhood-onset
Parent terms: is a X-linked monogenic disease; is a Reducing Body Myopathies
